Organism: Homo sapiens
Source: Enrichr library DisGeNET
Set type: genes associated with a disease
Resource: https://www.disgenet.org

Genes (185):
ABCA1, ACHE, ACP1, ADA, AFP, AGER, AIRE, AITD1, APOA1, AQP3, ARHGEF2, ATN1, BACH2, BCL2, BDNF, BRAF, C1S, CASP8, CCDC6, CCL5, CCND1, CCR5, CD1A, CD1C, CD40,
CD83, CDR3, CHDH, CTLA4, CTSB, CXCL10, CYBB, CYP19A1, CYP27B1, DAP, DCK, EARS2, ECD, EDN1, EDNRA, EGR1, EPHB2, ERBB2, ESR1, F11R, F3, F9, FAS, FASLG, FBN3,
FCGRT, FCRL3, FLNB, FOXD3, FOXP3, GAD2, GAST, GATA3, GEM, GHRH, GHRL, HIF1A, HLA-A, HLA-B, HLA-C, HLA-DOA, HLA-DPB1, HLA-DQB1, HLA-DRB1, HLA-DRB4, HLA-G, HT, HTR3A, ICAM1, ICOS,
IFNG, IFNG-AS1, IGH, IKZF3, IL10, IL12B, IL15, IL17A, IL17D, IL17F, IL1A, IL1B, IL1RN, IL21, IL21R, IL22, IL23A, IL23R, IL2RA, IL37, IL4, IL6, IL6R, IL7, INS,
IRF8, ISG20, ITGAL, ITGB2, KIR3DL1, LGALS3, LINC01193, LOC105369230, LPP, MAPK1, MAPK3, MBL2, MET, MIF, MIR125A, MIR22, MIR3681HG, MIR451A, MOK, MT-CO2, MTRR, MYC, NCOA4, NDUFB2, NFKB1,
NFKBIA, NRAS, PCNA, PGR, PIK3CA, PIK3CB, PIK3CD, PIK3CG, PLCG2, PPARG, PRKAR1A, PSMB9, PTCH1, PTEN, PTGDS, PTGS2, PTPN22, RASGRF1, RBM45, RET, S100A1, S100A10, S100B, SCARB1, SEC23B,
SELENOS, SETD2, SLC26A4, SLC2A4RG, SLC5A5, SLC6A4, SOS1, STAT4, TAS2R38, TBX1, TBX21, TERT, TG, TGFB1, THPO, THRB, TK1, TLR3, TNF, TNFRSF25, TNFRSF8, TNFSF18, TNFSF8, TP53, TPH1,
TPH2, TPO, TRBV20OR9-2, TSHB, TSHR, VAV3, VDR, VEGFA, WDR11, ZFAT

Gene set: Hashimoto Disease
